# MAP kinase kinase kinase activity

Organism: Drosophila melanogaster
Source: Gene Ontology annotations
Aspect: molecular function
Evidence codes: IBA biological aspect of ancestor; IDA direct assay; IEA electronic annotation; IMP mutant phenotype; ISS sequence or structural similarity

Catalysis of the phosphorylation and activation of a MAP kinase kinase; each MAP kinase kinase can be phosphorylated by any of several MAP kinase kinase kinases.

Genes annotated directly (7):
- Mekk1 (Mekk1): enables, IDA PMID:11574474; IEA
- Raf (Raf oncogene): enables, IDA (has input Dsor1; part of ERK1 and ERK2 cascade) PMID:11850406; IDA (has input Dsor1; part of ERK1 and ERK2 cascade) PMID:16600912; IDA (has input Dsor1; part of ERK1 and ERK2 cascade; part of torso signaling pathway) PMID:18494562; IBA
- wnd (wallenda): enables, IEA
- Takl1 (Tak1-like 1): enables, IEA; IBA
- Ask1 (Apoptotic signal-regulating kinase 1): enables, IDA (part of positive regulation of JNK cascade; has input bsk) PMID:12198495; ISS
- Tak1 (TGF-beta activated kinase 1): enables, IMP PMID:10757786; IEA; IBA
- slpr (slipper): enables, IDA PMID:12676357; IEA

Identifier: GO:0004709
Synonyms: MAPK/ERK kinase kinase activity; MEKK activity
Parent terms: is a protein serine/threonine kinase activity
Child terms with annotated genes: JUN kinase kinase kinase activity (2)
